Suffering, Physical
Homo sapiens, DisGeNET, curated associations

UMLS: C0751408
Class: Sign or Symptom

Associated genes (49):
- ADM (adrenomedullin): score 0.30; CTD; 1 papers
- AKT1 (AKT serine/threonine kinase 1): score 0.30; CTD; 1 papers
- ALB (albumin): score 0.30; CTD; 1 papers
- AQP1 (aquaporin 1 (Colton blood group)): score 0.30; CTD; 1 papers
- AVP (arginine vasopressin): score 0.30; CTD; 2 papers
- BDKRB1 (bradykinin receptor B1): score 0.30; CTD; 1 papers
- BDKRB2 (bradykinin receptor B2): score 0.30; CTD; 1 papers
- CACNA2D1 (calcium voltage-gated channel auxiliary subunit alpha2delta 1): score 0.30; CTD; 1 papers
- CNR1 (cannabinoid receptor 1): score 0.30; CTD; 1 papers
- COMT (catechol-O-methyltransferase): score 0.30; CTD; 1 papers
- CRH (corticotropin releasing hormone): score 0.30; CTD; 1 papers
- CSF2 (colony stimulating factor 2): score 0.30; CTD; 1 papers
- CSF3 (colony stimulating factor 3): score 0.30; CTD; 3 papers
- DRD2 (dopamine receptor D2): score 0.30; CTD; 1 papers
- EDN1 (endothelin 1): score 0.30; CTD; 2 papers
- GCH1 (GTP cyclohydrolase 1): score 0.30; CTD; 1 papers
- GRIN1 (glutamate ionotropic receptor NMDA type subunit 1): score 0.30; CTD; 1 papers
- HCRT (hypocretin neuropeptide precursor): score 0.30; CTD; 1 papers
- HGF (hepatocyte growth factor): score 0.30; CTD; 1 papers
- NRG1 (neuregulin 1): score 0.30; CTD; 1 papers
- HOXD1 (homeobox D1): score 0.30; CTD; 1 papers
- HRH1 (histamine receptor H1): score 0.30; CTD; 2 papers
- HTR1A (5-hydroxytryptamine receptor 1A): score 0.30; CTD; 1 papers
- HTR7 (5-hydroxytryptamine receptor 7): score 0.30; CTD; 1 papers
- IFNA2 (interferon alpha 2): score 0.30; CTD; 1 papers
- IL1RN (interleukin 1 receptor antagonist): score 0.30; CTD; 1 papers
- IL2 (interleukin 2): score 0.30; CTD; 1 papers
- KNG1 (kininogen 1): score 0.30; CTD; 7 papers
- NPPA (natriuretic peptide A): score 0.30; CTD; 1 papers
- NPPB (natriuretic peptide B): score 0.30; CTD; 1 papers
- NPR1 (natriuretic peptide receptor 1): score 0.30; CTD; 1 papers
- NTSR1 (neurotensin receptor 1): score 0.30; CTD; 1 papers
- OPRK1 (opioid receptor kappa 1): score 0.30; CTD; 1 papers
- OXT (oxytocin/neurophysin I prepropeptide): score 0.30; CTD; 2 papers
- PDYN (prodynorphin): score 0.30; CTD; 2 papers
- PENK (proenkephalin): score 0.30; CTD; 1 papers
- PNOC (prepronociceptin): score 0.30; CTD; 1 papers
- POMC (proopiomelanocortin): score 0.30; CTD; 3 papers
- SLC9A1 (solute carrier family 9 member A1): score 0.30; CTD; 1 papers
- TAC1 (tachykinin precursor 1): score 0.30; CTD; 3 papers
- TNF (tumor necrosis factor): score 0.30; CTD; 2 papers
- TRH (thyrotropin releasing hormone): score 0.30; CTD; 1 papers
- VIP (vasoactive intestinal peptide): score 0.30; CTD; 1 papers
- TRPV1 (transient receptor potential cation channel subfamily V member 1): score 0.30; CTD; 4 papers
- TRPA1 (transient receptor potential cation channel subfamily A member 1): score 0.30; CTD; 1 papers
- HTR3B (5-hydroxytryptamine receptor 3B): score 0.30; CTD; 1 papers
- PROKR1 (prokineticin receptor 1): score 0.30; CTD; 1 papers
- PLCB1 (phospholipase C beta 1): score 0.30; CTD; 1 papers
- DISC1 (DISC1 scaffold protein): score 0.30; CTD; 1 papers
